# 2,4-Dinitrophenolate

Organism: Homo sapiens
Source: DSigDB
Evidence: text mining of abstracts

Genes named with it (1):
- ATP8A2 (ATPase phospholipid transporting 8A2): PMID 24076180, 23456170, 21572002, 23720772, 20084677, 22330806
